microRNA set: METAP2
Species: Homo sapiens
Database: miEAA, miRTarBase mature

microRNAs (21):
- hsa-let-7c-5p
- hsa-miR-124-3p
- hsa-miR-155-5p
- hsa-miR-16-5p
- hsa-miR-216a-5p
- hsa-miR-24-3p
- hsa-miR-26a-5p
- hsa-miR-26b-5p
- hsa-miR-3163
- hsa-miR-324-5p
- hsa-miR-4277
- hsa-miR-4289
- hsa-miR-4474-3p
- hsa-miR-4652-3p
- hsa-miR-4668-3p
- hsa-miR-4743-3p
- hsa-miR-5701
- hsa-miR-584-3p
- hsa-miR-6758-3p
- hsa-miR-7108-5p
- hsa-miR-95-5p
